Organism: Rattus norvegicus
Source: Gene Ontology annotations
Aspect: molecular function
Evidence codes: IDA direct assay; IEA electronic annotation; ISO sequence orthology

Genes annotated directly (2):
- Nolc1 (nucleolar and coiled-body phosphoprotein 1): enables, IDA PMID:10679015
- Nopchap1 (NOP protein chaperone 1): enables, IEA; ISO

GO term: box C/D methylation guide snoRNP complex binding
Binding to a box C/D methylation guide snoRNP complex.
Identifier: GO:0062064
Parent terms: is a snoRNP binding
